mesenchyme of distal genital tubercle of female
Mus musculus, Alliance of Genome Resources curated wild-type expression

Identifier: EMAPA:30487
Parent terms: is a genital tubercle mesenchyme of female; part of distal genital tubercle of female
Aspect: anatomical structure

Genes expressed here (23):
- Cpm (carboxypeptidase M): (TS21, RNA in situ)
- Cxcl14 (C-X-C motif chemokine ligand 14): (TS21, RNA in situ)
- Dkk1 (dickkopf WNT signaling pathway inhibitor 1): (TS21, RNA in situ)
- Dlx5 (distal-less homeobox 5): (TS21, RNA in situ)
- Dlx6os1 (distal-less homeobox 6, opposite strand 1): (TS21, RNA in situ)
- Dlx6os3 (distal-less homeobox 6, opposite strand 3): (TS21, RNA in situ)
- Dsc3 (desmocollin 3): (TS21, RNA in situ)
- Dsg2 (desmoglein 2): (TS21, RNA in situ)
- Frzb (frizzled-related protein): (TS21, RNA in situ)
- Gja1 (gap junction protein, alpha 1): (TS21, RNA in situ)
- Hoxb13 (homeobox B13): (TS21, RNA in situ)
- Hs3st3b1 (heparan sulfate (glucosamine) 3-O-sulfotransferase 3B1): (TS21, RNA in situ)
- Irs4 (insulin receptor substrate 4): (TS21, RNA in situ)
- Kcnab1 (potassium voltage-gated channel, shaker-related subfamily, beta member 1): (TS21, RNA in situ)
- Lef1 (lymphoid enhancer binding factor 1): (TS21, RNA in situ)
- Msx1 (msh homeobox 1): (TS21, RNA in situ)
- Msx2 (msh homeobox 2): (TS21, RNA in situ)
- Osr2 (odd-skipped related 2): (TS21, RNA in situ)
- Serpinb3b (serine (or cysteine) peptidase inhibitor, clade B (ovalbumin), member 3B): (TS21, RNA in situ)
- Syt13 (synaptotagmin XIII): (TS21, RNA in situ)
- Tspan12 (tetraspanin 12): (TS21, RNA in situ)
- Wif1 (Wnt inhibitory factor 1): (TS21, RNA in situ)
- Wnt5a (WNT family member 5A): (TS21, RNA in situ)
